Gene list: 16273092-TableS1d
Species: Homo sapiens
Database: Harmonizome dataset GeneSigDB Published Gene Signatures
Study: PMID:16273092
Link: http://genesigdb.org/genesigdb/signaturedetail.jsp?signatureId=16273092-TableS1d
Set type: PubMedID
Association: gene-PubMedID associations by PubMedID of publication reporting gene signature
Measurement: association by data aggregation

Genes (59):
ABCC10, ACLY, ARIH1, ASAP2, ASH1L, CA12, CASP1, COL1A1, COL8A2, CSTF3, DCBLD2, DHRS1, DMTF1, EHMT1, EXTL2, FANCL, FERMT1, FRMD4B, GAS2L1, HEG1, HSPH1, IL17RA, INO80C, IRS1, ITPRID2,
KDM4B, LIPG, LNPEP, MARCHF6, MARK3, MMAB, ORC2, PPP1R15A, PRICKLE1, PROM2, PTHLH, RAG1, RPL27A, RPLP2, RPS11, RPS19, RRM2, SACS, SECISBP2, SERPINB2, SLC12A2, SLC5A3, SORL1, SRC, TIA1,
TMCC1, TMEFF2, TNFAIP3, TRIM33, TSPYL4, VPS13B, YTHDC2, ZBTB11, ZNF12
